LMOD3 (Homo sapiens): relations recorded in curated interaction databases

LMOD3 interacts with KLHL40 (BioGRID) [PMID 24960163]; LMO2 (IntAct/BioGRID) [PMID 32296183]; PLS1 (BioGRID) [PMID 33961781].